GO term: H zone
Species: Sus scrofa
Database: Gene Ontology annotations
Description: A relatively pale zone traversing the center of the A band of a sarcomere, visible in relaxed muscle fibers; consists of the central portion of thick (myosin) filaments that are not overlapped by thin (actin) filaments.
Identifier: GO:0031673
Synonyms: H band; H disc
Parent terms: is a cellular anatomical structure; part of A band
Aspect: cellular component
Evidence codes: IEA electronic annotation

Genes annotated directly (1):
- DST (dystonin): located in, IEA
